ischemic stroke
Rattus norvegicus, Alliance of Genome Resources disease annotations

A stroke that is characterized by a blood clot in a blood vessel blocking blood flow to the brain.

Identifier: DOID:0051062
Parent terms: is a stroke
Evidence codes: IDA direct assay; IEP expression pattern

Associated genes (6):
- Crlf2 (cytokine receptor-like factor 2): marker, IEP PMID:30676545
- Grin3a (glutamate ionotropic receptor NMDA type subunit 3A): marker, IEP PMID:23251573
- Grin1 (glutamate ionotropic receptor NMDA type subunit 1): implicated, IDA PMID:23251573
- Tslp (thymic stromal lymphopoietin): marker, IEP PMID:30676545
- Il7r (interleukin 7 receptor): marker, IEP PMID:30676545
- Ppp2ca (protein phosphatase 2 catalytic subunit alpha): marker, IEP PMID:23251573
